GO term: regulation of mitotic actomyosin contractile ring contraction
Species: Candida dubliniensis CD36
Database: Gene Ontology annotations
Description: Any process that modulates the frequency, rate or extent of mitotic actomyosin contractile ring contraction.
Identifier: GO:1903471
Synonyms: regulation of contractile ring contraction involved in cell cycle cytokinesis involved in mitotic cell cycle; regulation of cytokinesis, actomyosin ring contraction involved in mitotic cell cycle; regulation of mitotic actomyosin contractile ring constriction
Parent terms: is a regulation of actomyosin contractile ring contraction; is a regulation of mitotic cytokinetic process
Regulates: regulates mitotic actomyosin contractile ring contraction
Child terms with annotated genes: negative regulation of mitotic actomyosin contractile ring contraction (1); positive regulation of mitotic actomyosin contractile ring contraction (3)
Aspect: biological process
Evidence codes: IEA electronic annotation

Genes annotated directly (1):
- RHO1 (Rho family GTPase): acts upstream of or within, IEA

Further genes annotated to more specific terms (4):
DBF2 MOB1 CST20 CNA1
